Organism: Caenorhabditis elegans
Source: Alliance of Genome Resources disease annotations
Evidence codes: IEA electronic annotation

Associated genes (40):
- ver-3 (Tyrosine-protein kinase receptor ver-3): implicated via orthology, IEA based on KDR (Hsa)
- cpr-3 (Cathepsin B-like cysteine proteinase 3): marker via orthology, IEA based on CTSB (Hsa)
- gpx-4 (Glutathione peroxidase): implicated via orthology, IEA based on GPX3 (Hsa)
- cyp-44A1 (putative cytochrome P450 CYP44): marker via orthology, IEA based on CYP24A1 (Hsa)
- sod-2 (Superoxide dismutase): implicated via orthology, IEA based on Sod2 (Rno)
- fkh-7 (Fork-head domain-containing protein): implicated via orthology, IEA based on FOXP1 (Hsa)
- csp-3 (Non-catalytic caspase homolog csp-3): implicated via orthology, IEA based on CASP8 (Hsa)
- gst-10 (Glutathione S-transferase P 10;glutathione transferase): implicated via orthology, IEA based on GSTM1 (Hsa)
- gpx-5 (Glutathione peroxidase): implicated via orthology, IEA based on GPX3 (Hsa)
- ercc-1 (ERCC1-like central domain-containing protein): implicated via orthology, IEA based on ERCC1 (Hsa)
- ced-3 (Cell death protein 3 subunit p17): implicated via orthology, IEA based on CASP8 (Hsa)
- ver-4 (Tyrosine-protein kinase receptor ver-4): implicated via orthology, IEA based on KDR (Hsa)
- cdc-5L (Cell division cycle 5-like protein): marker via orthology, IEA based on CDC5L (Hsa)
- F32H5.1 (Peptidase C1A papain C-terminal domain-containing protein): marker via orthology, IEA based on CTSB (Hsa)
- cpr-2 (Peptidase C1A papain C-terminal domain-containing protein): marker via orthology, IEA based on CTSB (Hsa)
- cpr-9 (Peptidase C1A papain C-terminal domain-containing protein): marker via orthology, IEA based on CTSB (Hsa)
- cpr-1 (Gut-specific cysteine proteinase): marker via orthology, IEA based on CTSB (Hsa)
- K03B8.6 (uncharacterized protein): marker via orthology, IEA based on MMP9 (Hsa)
- ced-9 (Apoptosis regulator ced-9): implicated via orthology, IEA based on BCL2 (Hsa)
- cyp-29A4 (Cytochrome P450): implicated via orthology, IEA based on CYP19A1 (Hsa)
- gst-23 (Glutathione S-transferase): implicated via orthology, IEA based on GSTM1 (Hsa)
- abl-1 (F-actin binding domain-containing protein;Tyrosine-protein kinase;Tyrosine-protein kinase abl-1): implicated via orthology, IEA based on ABL1 (Hsa)
- zmp-6 (Peptidase metallopeptidase domain-containing protein): implicated via orthology, IEA based on MMP3 (Hsa)
- W07B8.4 (Peptidase C1A papain C-terminal domain-containing protein): marker via orthology, IEA based on CTSB (Hsa)
- cpr-6 (Cathepsin B-like cysteine proteinase 6): marker via orthology, IEA based on CTSB (Hsa)
- cpr-8 (Peptidase C1A papain C-terminal domain-containing protein): marker via orthology, IEA based on CTSB (Hsa)
- exc-14 (RING-type domain-containing protein): implicated via orthology, IEA based on BIRC3 (Hsa)
- bec-1 (Beclin homolog): marker via orthology, IEA based on BECN1 (Hsa), Becn1 (Rno)
- gpx-3 (Glutathione peroxidase 3): implicated via orthology, IEA based on GPX3 (Hsa)
- daf-12 (Nuclear hormone receptor HR3;Nuclear hormone receptor family member daf-12): implicated via orthology, IEA based on VDR (Hsa)
- ceh-2 (Homeobox protein ceh-2): marker via orthology, IEA based on EMX2 (Hsa)
- cpr-4 (Cathepsin B-like cysteine proteinase 4): marker via orthology, IEA based on CTSB (Hsa)
- nhr-48 (Nuclear hormone receptor family member nhr-48;Nuclear receptor domain-containing protein): implicated via orthology, IEA based on VDR (Hsa)
- let-526 (ARID domain-containing protein): marker via orthology, IEA based on ARID1A (Hsa)
- sod-3 (Superoxide dismutase): implicated via orthology, IEA based on Sod2 (Rno)
- pha-4 (Defective pharyngeal development protein 4): marker via orthology, IEA based on FOXA1 (Hsa)
- cpr-5 (Cathepsin B-like cysteine proteinase 5): marker via orthology, IEA based on CTSB (Hsa)
- ver-1 (Protein ver-1): implicated via orthology, IEA based on KDR (Hsa)
- C53B4.3 (Major facilitator superfamily (MFS) profile domain-containing protein): implicated via orthology, IEA based on SLC67A1 (Hsa)
- zmp-5 (Peptidase metallopeptidase domain-containing protein): implicated via orthology, IEA based on MMP14 (Hsa); IEA based on MMP12 (Hsa), MMP3 (Hsa); IEA based on MMP1 (Hsa)

Disease: esophagus adenocarcinoma
An esophageal carcinoma that derives from epithelial cells of glandular origin.
Identifier: DOID:4914
Synonyms: adenocarcinoma of esophagus; esophageal adenocarcinoma; oesophageal adenocarcinoma
Parent terms: is a esophageal carcinoma; is a adenocarcinoma; is a Esophageal Neoplasms
Child terms with annotated genes: Barrett's adenocarcinoma (3)
